Organism: Mus musculus
Source: Mouse Genome Informatics, Mammalian Phenotype annotations of single-gene genotypes

Genes whose perturbation gives this phenotype (5):
- ap (alopecia periodica): ap/ap
- Dgat2 (diacylglycerol O-acyltransferase 2): Dgat2<tm1Far>/Dgat2<tm1Far> PMID:14668353
- Flg (filaggrin): Flg<ft>/Flg<ft> PMID:4557539
- Lbr (lamin B receptor): Lbr<ic>/Lbr<ic>
- Smn1 (survival motor neuron 1): Smn1<tm2Mrph>/Smn1<tm6(SMN2)Mrph> PMID:22802075; Smn1<tm4(SMN2)Mrph>/Smn1<tm6(SMN2)Mrph> PMID:22802075; Smn1<tm5(Smn1/SMN2)Mrph>/Smn1<tm5(Smn1/SMN2)Mrph> PMID:22802075; 1 more

Phenotype: tail necrosis
morphological changes resulting from pathological death of tail tissue; usually due to irreversible damage
Identifier: MP:0013178
Synonyms: necrotic tail
Parent terms: is a abnormal tail morphology
